# TG(14:0/18:3(9Z,12Z,15Z)/20:2n6)

Organism: Homo sapiens
Source: Harmonizome dataset HMDB Metabolites of Enzymes
Set type: metabolite
Association: protein-metabolite associations by manual literature curation
Measurement: association by literature curation

Genes (34):
APOA1, APOA4, APOA5, APOB, APOC3, APOE, CD36, CEL, CES1, CETP, CPT1A, CPT1B, CPT2, DGAT1, DGAT2, LIPA, LIPC, LIPE, LIPF, LIPG, LPL, MGLL, MOGAT1, MOGAT2, MOGAT3,
MTTP, P4HB, PLB1, PNLIP, PNLIPRP1, PNLIPRP2, PNPLA3, PNPLA4, SLC27A1

Link: http://www.hmdb.ca/metabolites/HMDB42768
